Set: primordial germ cell
Species: Danio rerio
Database: FishEnrichr library Phenotype GeneRIF Predicted zscore
Set type: genes predicted for the term from their co-expression with genes already linked to it

Genes (72):
adcyap1b aicda atp6ap2 avpr1ab bdnf ca15b cdx1a cdx1b cdx4 celf2 chrd cyp21a2 dmrta2 dnaaf11 emx3 eps15l1a fgf1a fgf5 gnb1a gpr151 gsc has2 her1 hes3 hsp70.3
id4 ifng1r kcnip3b klf7a lft1 lhx2b mespba msgn1 msi2b mul2 ndr2 nkx1-2a noto nphs1 nptx2a nr5a1a nrarpb nsfa opn4xb otx1 pax3b pcdh15a pdcd4b pnrc2 ppp3ca
ptmaa reep6 rtn4r rxfp1 scube1 sema6a sim1a slc4a3 slit2 smad7 smad9 sox17 spon1b spred2b tafazzin tbx16l tll1 tnni1a upk3b wnt3a zic3 znfl1
